Disease: Uruguay faciocardiomusculoskeletal syndrome
Species: Xenopus tropicalis
Database: Alliance of Genome Resources disease annotations
Description: A syndrome characterized by distinctive facial appearance, muscular hypertrophy, and cardiac ventricular hypertrophy that has material basis in hemizygous mutation in the FHL1 gene on chromosome Xq26.3.
Identifier: DOID:0112148
Synonyms: faciocardiomusculoskeletal syndrome, Uruguay type; FCMSU
Parent terms: is a cardiomyopathy; is a muscular disease; is a syndrome; is a Facies; is a Multiple Abnormalities
Evidence codes: IEA electronic annotation

Associated genes (1):
- fhl1 (four and a half LIM domains 1): implicated via orthology, IEA based on FHL1 (Hsa)
